# phospholipid-translocating ATPase complex (GO:1990531)

Organism: Mus musculus
Source: miEAA, GO Annotations indirect mature

microRNAs (25):
mmu-miR-1199-5p, mmu-miR-1897-5p, mmu-miR-19a-3p, mmu-miR-19b-3p, mmu-miR-26a-5p, mmu-miR-297a-5p, mmu-miR-297b-3p, mmu-miR-30e-5p, mmu-miR-323-3p, mmu-miR-325-3p, mmu-miR-345-3p, mmu-miR-411-5p, mmu-miR-425-5p, mmu-miR-466a-3p, mmu-miR-466d-3p, mmu-miR-466e-3p, mmu-miR-466l-3p, mmu-miR-466n-3p, mmu-miR-467g, mmu-miR-543-3p, mmu-miR-669f-3p, mmu-miR-669m-3p, mmu-miR-758-3p, mmu-miR-7b-5p, mmu-miR-9-5p
